Organism: Mus musculus
Source: Enrichr library MGI Mammalian Phenotype 2017
Set type: genes associated with a phenotype

Genes (260):
Abhd5, Acsl3, Acsl4, Adam17, Adar, Adgrf5, Akap11, Akt2, Aktip, Aldh1a2, Aldob, Ank, Apoe, Aqp7, Arid3a, Arid5b, Arl4d, Arrdc3, Aspa, Ass1, Atf4, Axin1, Baz1a, Bbx, Bicdl1,
Bmp6, Bmper, Bnip3l, Btbd9, Cbfa2t2, Cbx5, Cdk9, Cdo1, Cfl2, Chd2, Chd7, Chst14, Cldn7, Clip2, Clpp, Clvs1, Cnot3, Col1a1, Col24a1, Col2a1, Cpap, Csgalnact1, Csnk2a1, Ctsk, Cul3,
Cxcl14, Cyp27b1, Daam2, Dagla, Degs1, Dgat2, Dlg1, Dll1, Dll3, Dmbx1, Dnase1l2, Dnm3os, Dock7, Drd2, Dusp11, Dym, Dyrk1a, Egr1, Eif4g2, Eif4h, Enam, Epb41l4b, Esr1, Evc, Evc2,
Eya3, Ezh1, Fam20c, Fgf23, Fgfr3, Fto, Fzd9, G6pc3, Gatm, Ghr, Ghrh, Ghrhr, Gigyf2, Glce, Gnas, Gnptab, Gper1, Gpx1, Grb2, Greb1, Gsk3a, Gusb, Hand1, Hcn2, Hdac8,
Hes7, Hfe, Hnrnpa1, Hook3, Hspg2, Htr2c, Htr6, Id4, Igf1, Igf2bp1, Il18rap, Il6st, Inpp1, Inppl1, Insig1, Irs1, Itgb1, Itgb1bp1, Kat14, Kl, Kmt5b, Kras, Lep, Lepr, Lfng,
Lgmn, Lin28a, Lpin2, Lrig1, Ltbp1, Lyst, Macrod2, Maf1, Mapk8, Mark2, Mc3r, Med22, Mesp2, Mex3c, Mfsd2a, Mir92-1, Atr, Mycn, Myh1, Mysm1, Nab2, Nacad, Ncald, Ndc1, Ndufs4,
Negr1, Nek1, Nfxl1, Nkx3-2, Nol8, Nppc, Npr2, Nr2e1, Nrn1, Nsun2, Nup133, Opa3, Pappa, Pappa2, Papss2, Pax6, Phex, Phf2, Pias2, Pik3ca, Pitx3, Pja2, Plcb1, Plvap, Pmm2,
Pofut1, Postn, Ppargc1a, Ppp1r9b, Ppp2r3a, Prcp, Prepl, Prickle1, Prkg2, Prmt3, Psen1, Tep1, Ptpn11, Pxylp1, Rab6b, Rack1, Raf1, Rap2b, Rbmx, Rhobtb3, Ripply2, Rnf10, Ror2, Rpl38, Rps6ka3,
Rsf1, Ryr1, Samd4, Scube2, Selenop, Serinc1, Serpinb5, Setd2, Sgta, Sh3gl2, Sik1, Sirt6, Slc13a5, Slc20a2, Slc25a21, Slc29a1, Slc35d1, Slc38a10, Smarcal1, Smpd3, Sms, Snord116, Sod2, Sos1, Sparc,
Sppl3, Spred2, Ssbp2, St14, Stard4, Stk36, Stra6, Surf1, Tacc3, Tbx18, Tbx6, Thbs1, Thra, Thrb, Tmem119, Tmprss15, Tpgs2, Tph2, Tppp, Traf4, Traf6, Tshr, Ttc28, Twsg1, Ubb,
Ube2j1, Ube3c, Ush1c, Usp24, Usp42, Vipr2, Wnt3a, Wnt5a, Zbtb20, Zfp202

Gene set: MP:0001258 decreased body length
